Disease: bilateral breast cancer
Species: Rattus norvegicus
Database: Rat Genome Database disease ontology annotations
Description: A breast carcinoma that is characterized by an individual having breast cancer in both breasts, either simultaneously or at different times.
Identifier: DOID:6741
Synonyms: bilateral breast carcinoma
Parent terms: is a breast carcinoma
Evidence codes: ISO sequence orthology

Genes annotated directly (12):
- Apc (APC regulator of WNT signaling pathway): ISO from ClinVar PMID:26845104
- Atm (ATM serine/threonine kinase): ISO from ClinVar PMID:10397742
- Brca2 (BRCA2, DNA repair associated): ISO from ClinVar PMID:25741868
- Ep300 (EP300 lysine acetyltransferase): ISO from ClinVar PMID:25741868
- Mc1r (melanocortin 1 receptor): ISO from ClinVar PMID:16809487
- Msh6 (mutS homolog 6): ISO from ClinVar PMID:23047549
- Nfkb2 (nuclear factor kappa B subunit 2): ISO from ClinVar PMID:25741868
- Palb2 (partner and localizer of BRCA2): ISO from ClinVar PMID:17200668
- Pax7 (paired box 7): ISO from ClinVar PMID:25741868
- Plcg1 (phospholipase C, gamma 1): ISO from ClinVar PMID:25741868
- Rad51c (RAD51 paralog C): ISO from ClinVar PMID:25741868
- Sdhb (succinate dehydrogenase complex iron sulfur subunit B): ISO from ClinVar PMID:17102082
